# rno-miR-200b-5p

Organism: Rattus norvegicus
Source: miRDB v6.0
Method: targets predicted by MirTarget, scored from 50 to 100; a score above 80 is most likely real

Predicted targets, score 80 to 90 (28):
- Tbck (TBC1 domain containing kinase)
- Fgf13 (fibroblast growth factor 13)
- Ascc3 (activating signal cointegrator 1 complex subunit 3)
- Hmgcs1 (3-hydroxy-3-methylglutaryl-CoA synthase 1)
- Dnajc9 (DnaJ heat shock protein family (Hsp40) member C9)
- Peli2 (pellino E3 ubiquitin protein ligase family member 2)
- Zfp706 (zinc finger protein 706)
- Kansl2 (KAT8 regulatory NSL complex subunit 2)
- Lmtk2 (lemur tyrosine kinase 2)
- Wnt5a (Wnt family member 5A)
- Hnrnpr (heterogeneous nuclear ribonucleoprotein R)
- Clca5 (chloride channel accessory 5)
- Epha5 (EPH receptor A5)
- Bicra (BRD4 interacting chromatin remodeling complex associated protein)
- Usp54 (ubiquitin specific peptidase 54)
- Cdc45 (cell division cycle 45)
- Shprh (SNF2 histone linker PHD RING helicase)
- Zbtb11 (zinc finger and BTB domain containing 11)
- Atad2 (ATPase family, AAA domain containing 2)
- Psma8 (proteasome 20S subunit alpha 8)
- Kmt2e (lysine methyltransferase 2E)
- Klf6 (KLF transcription factor 6)
- Papolg (poly(A) polymerase gamma)
- Dlk2 (delta like non-canonical Notch ligand 2)
- Nsg2 (neuronal vesicle trafficking associated 2)
- Nr4a1 (nuclear receptor subfamily 4, group A, member 1)
- Tmem39a (transmembrane protein 39a)
- Zcchc8 (zinc finger CCHC-type containing 8)

Predicted targets, score 90 to 100 (6):
Crlf3, Pir, Plpp3, Rab1a, Sgk1, Trim23
